Compound: WAY-331448
Species: Homo sapiens
Database: Probes & Drugs

Targets (19):
- F2 (coagulation factor II, thrombin): biochemical pActivity 4.2
- PKM (pyruvate kinase M1/2): biochemical pActivity 5.15
- IMPA1 (inositol monophosphatase 1): biochemical pActivity 4.95
- ATG4B (autophagy related 4B cysteine peptidase): biochemical pActivity 5.25
- KMT2A (lysine methyltransferase 2A): biochemical pActivity 4.85
- HPGD (15-hydroxyprostaglandin dehydrogenase): biochemical pActivity 4.9
- LMNA (lamin A/C): biochemical pActivity 5.5
- MMP13 (matrix metallopeptidase 13): biochemical pActivity 5.46
- RORC (RAR related orphan receptor C): biochemical pActivity 5.98
- MAPT (microtubule associated protein tau): biochemical pActivity 5.3
- KDM4E (lysine demethylase 4E): biochemical pActivity 5.7
- HSD17B10 (hydroxysteroid 17-beta dehydrogenase 10): biochemical pActivity 5.0
- GAA (alpha glucosidase): biochemical pActivity 5.45
- PSMD14 (proteasome 26S subunit, non-ATPase 14): biochemical pActivity 4.52
- FBXO3 (F-box protein 3): biochemical pActivity 5.2
- ALDH1A1 (aldehyde dehydrogenase 1 family member A1): biochemical pActivity 4.5
- MEN1 (menin 1): biochemical pActivity 4.85
- USP2 (ubiquitin specific peptidase 2): biochemical pActivity 6.1
- LEF: biochemical pActivity 5.4
